Gene list: TG(16:0/22:2(13Z,16Z)/20:5(5Z,8Z,11Z,14Z,17Z))
Species: Homo sapiens
Database: Harmonizome dataset HMDB Metabolites of Enzymes
Link: http://www.hmdb.ca/metabolites/HMDB44413
Set type: metabolite
Association: protein-metabolite associations by manual literature curation
Measurement: association by literature curation

Genes (34):
- P4HB (prolyl 4-hydroxylase subunit beta)
- MOGAT3 (monoacylglycerol O-acyltransferase 3)
- CPT2 (carnitine palmitoyltransferase 2)
- APOA4 (apolipoprotein A4)
- LIPE (lipase E, hormone sensitive type)
- MGLL (monoglyceride lipase)
- LIPG (lipase G, endothelial type)
- LIPF (lipase F, gastric type)
- PLB1 (phospholipase B1)
- PNPLA3 (patatin like domain 3, 1-acylglycerol-3-phosphate O-acyltransferase)
- LIPC (lipase C, hepatic type)
- DGAT1 (diacylglycerol O-acyltransferase 1)
- PNLIPRP1 (pancreatic lipase related protein 1)
- LPL (lipoprotein lipase)
- CD36 (CD36 molecule (CD36 blood group))
- CPT1A (carnitine palmitoyltransferase 1A)
- MTTP (microsomal triglyceride transfer protein)
- APOE (apolipoprotein E)
- MOGAT1 (monoacylglycerol O-acyltransferase 1)
- LIPA (lipase A, lysosomal acid type)
- CETP (cholesteryl ester transfer protein)
- CES1 (carboxylesterase 1)
- MOGAT2 (monoacylglycerol O-acyltransferase 2)
- CEL (carboxyl ester lipase)
- CPT1B (carnitine palmitoyltransferase 1B)
- APOA1 (apolipoprotein A1)
- APOC3 (apolipoprotein C3)
- PNPLA4 (patatin like domain 4, phospholipase and triacylglycerol lipase)
- DGAT2 (diacylglycerol O-acyltransferase 2)
- APOB (apolipoprotein B)
- SLC27A1 (solute carrier family 27 member 1)
- PNLIP (pancreatic lipase)
- APOA5 (apolipoprotein A5)
- PNLIPRP2 (pancreatic lipase related protein 2 (gene/pseudogene))
